Organism: Homo sapiens
Source: Gene Ontology annotations
Aspect: biological process
Evidence codes: IDA direct assay; IEA electronic annotation; IMP mutant phenotype; ISS sequence or structural similarity; TAS traceable author statement

Genes annotated directly (6):
- COL4A3 (collagen type IV alpha 3 chain): acts upstream of or within positive effect, IDA PMID:10766752
- BMPR2 (bone morphogenetic protein receptor type 2): involved in, IMP PMID:25187962
- HIPK1 (homeodomain interacting protein kinase 1): involved in, IDA PMID:15701637
- DAB2IP (DAB2 interacting protein): involved in, TAS PMID:19903888
- TNF (tumor necrosis factor): involved in, IEA
- IL10 (interleukin 10): involved in, ISS

GO term: endothelial cell apoptotic process
Any apoptotic process in an endothelial cell. An endothelial cell comprises the outermost layer or lining of anatomical structures and can be squamous or cuboidal.
Identifier: GO:0072577
Synonyms: apoptosis of endothelial cells; endothelial cell programmed cell death by apoptosis; killing of endothelial cells; programmed cell death of endothelial cells by apoptosis; programmed cell death, endothelial cells
Parent terms: is a apoptotic process
